# NONHSAG007208

Organism: Homo sapiens
Source: miEAA, NPInter mature

microRNAs (3):
hsa-miR-493-5p, hsa-miR-668-3p, hsa-miR-542-3p
